# familial atrial fibrillation

Organism: Homo sapiens
Source: Harmonizome dataset GWASdb SNP-Disease Associations
Set type: disease
Association: gene-disease associations by manual GWAS curation
Measurement: genetic association by data aggregation from genome-wide association and other genetic association studies

An atrial fibrillation that has_material_basis_in autosomal dominant inheritance of the familial atrial fibrillation (ATFB) genes. (Human Disease Ontology, DOID_0050650)

Genes (96):
- KCNN3 (potassium calcium-activated channel subfamily N member 3)
- HCN4 (hyperpolarization activated cyclic nucleotide gated potassium channel 4)
- ZFHX3 (zinc finger homeobox 3)
- SYNE2 (spectrin repeat containing nuclear envelope protein 2)
- CAV1 (caveolin 1)
- AOPEP (aminopeptidase O (putative))
- NKX2-5 (NK2 homeobox 5)
- WNT8A (Wnt family member 8A)
- TBX5 (T-box transcription factor 5)
- CES1 (carboxylesterase 1)
- MTHFR (methylenetetrahydrofolate reductase)
- ARHGAP24 (Rho GTPase activating protein 24)
- SCN10A (sodium voltage-gated channel alpha subunit 10)
- OSBP2 (oxysterol binding protein 2)
- GCH1 (GTP cyclohydrolase 1)
- LRRC63 (leucine rich repeat containing 63)
- CNTN5 (contactin 5)
- PITX2 (paired like homeodomain 2)
- HPX (hemopexin)
- NRG1 (neuregulin 1)
- IL12B (interleukin 12B)
- SLC2A4 (solute carrier family 2 member 4)
- ELANE (elastase, neutrophil expressed)
- PRKCH (protein kinase C eta)
- APOA2 (apolipoprotein A2)
- DRD2 (dopamine receptor D2)
- KCNQ1 (potassium voltage-gated channel subfamily Q member 1)
- TUBA8 (tubulin alpha 8)
- CHKB (choline kinase beta)
- BTK (Bruton tyrosine kinase)
- SDHB (succinate dehydrogenase complex iron sulfur subunit B)
- MAPK1 (mitogen-activated protein kinase 1)
- NPPA (natriuretic peptide A)
- GJA5 (gap junction protein alpha 5)
- FGG (fibrinogen gamma chain)
- TRAF1 (TNF receptor associated factor 1)
- DLGAP5 (DLG associated protein 5)
- VPS13B (vacuolar protein sorting 13 homolog B)
- ABL2 (ABL proto-oncogene 2, non-receptor tyrosine kinase)
- IL1RAP (interleukin 1 receptor accessory protein)
- LGR5 (leucine rich repeat containing G protein-coupled receptor 5)
- CDKN1A (cyclin dependent kinase inhibitor 1A)
- NLRP12 (NLR family pyrin domain containing 12)
- TBC1D1 (TBC1 domain family member 1)
- RYR2 (ryanodine receptor 2)
- BCL2 (BCL2 apoptosis regulator)
- SORCS1 (sortilin related VPS10 domain containing receptor 1)
- COPS5 (COP9 signalosome subunit 5)
- TGFBR3 (transforming growth factor beta receptor 3)
- KCTD10 (potassium channel tetramerization domain containing 10)
- STARD3NL (STARD3 N-terminal like)
- PCSK6 (proprotein convertase subtilisin/kexin type 6)
- ACER3 (alkaline ceramidase 3)
- ADGRV1 (adhesion G protein-coupled receptor V1)
- RNF157 (ring finger protein 157)
- SERPINA2 (serpin family A member 2 (gene/pseudogene))
- CLCN6 (Cl-/H+ antiporter 6)
- MYOCD (myocardin)
- BRINP3 (BMP/retinoic acid inducible neural specific 3)
- IL6R (interleukin 6 receptor)
- PMVK (phosphomevalonate kinase)
- SLC2A10 (solute carrier family 2 member 10)
- LIPA (lipase A, lysosomal acid type)
- ADRB3 (adrenoceptor beta 3)
- UPB1 (beta-ureidopropionase 1)
- BAZ1B (bromodomain adjacent to zinc finger domain 1B)
- GHSR (growth hormone secretagogue receptor)
- CDKN2B-AS1 (CDKN2B and CDKN2A antisense cis and trans regulatory RNA 1)
- KCNH8 (potassium voltage-gated channel subfamily H member 8)
- PLXNA4 (plexin A4)
- GAS7 (growth arrest specific 7)
- CPA6 (carboxypeptidase A6)
- ACSM1 (acyl-CoA synthetase medium chain family member 1)
- HIF1A (hypoxia inducible factor 1 subunit alpha)
- CSF3R (colony stimulating factor 3 receptor)
- IGSF21 (immunoglobin superfamily member 21)
- APOB (apolipoprotein B)
- PCSK5 (proprotein convertase subtilisin/kexin type 5)
- GABRA4 (gamma-aminobutyric acid type A receptor subunit alpha4)
- LPAR1 (lysophosphatidic acid receptor 1)
- TERF1 (telomeric repeat binding factor 1)
- RUNX1 (RUNX family transcription factor 1)
- MSH3 (mutS homolog 3)
- CABIN1 (calcineurin binding protein 1)
- TRIM55 (tripartite motif containing 55)
- IKBKB (inhibitor of nuclear factor kappa B kinase subunit beta)
- DEPTOR (DEP domain containing MTOR interacting protein)
- COL4A1 (collagen type IV alpha 1 chain)
- NUCB2 (nucleobindin 2)
- PDE8A (phosphodiesterase 8A)
- FOXO1 (forkhead box O1)
- TTN (titin)
- ABCB1 (ATP binding cassette subfamily B member 1)
- CPS1 (carbamoyl-phosphate synthase 1)
- TNFRSF9 (TNF receptor superfamily member 9)
- GNAI1 (G protein subunit alpha i1)

Link: http://jjwanglab.org/gwasdb/gwasdb2/gwasdb2/go_trait/DOID:0050650
